KDM5B (lysine demethylase 5B)
Homo sapiens, ChEA3 tissue library, colon

Content: genes co-expressed with the factor in samples of this tissue

Co-expressed genes (300):
AFF4, RMND5A, FNIP1, KIDINS220, KIF1B, ATP6V1A, LTN1, CASK, ZBTB43, TRAPPC8, PRKCI, ZBTB11, RYBP, PALS1, AP1G1, ZBTB41, PUM1, LAMB3, MEX3C, BRD10, CSRNP2, RLF, SLCO1B7, PFKFB2, MORC3,
DCDC2B, ZNF184, PPP4R2, TNKS2, TTC3, FUT5, IRX2, SPTAN1, RP11-102M11.1, RP11-1070B7.3, TUFT1, PCDHA8, G3BP2, KDM3A, SIRT1, TNFRSF10D, TRIP11, SNX25, SLC6A3, ZKSCAN1, RBBP5, FBXO33, SBNO1, SPATA31H1, CDK13,
AASDH, ZC3H11A, ZBED6, KLHL24, CDK19, LRP6, RSBN1, GTF2B, BIVM-ERCC5, LARP1B, EXOC8, SLC30A1, CD55, CEP350, WDR47, GARIN5B, HEATR5B, SPRING1, ZNF143, SMG1P2, GOLGA4, ZMYM5, SCYL2, CHD8, TCF20,
PIK3C2A, DIPK2A, RP11-849F2.7, CHD1, DUSP16, AHNAK, ZNF823, RP11-125O5.2, AC107982.4, APPBP2, EPB41L5, NCEH1, P4HA1, ASB10, CCNB1IP1P1, RAPGEF2, MLH3, YWHAQP7, BAZ1A, PREPL, FNDC7, RP11-959F10.6, ALLC, ATP11B, ASH1L,
PCF11, OCLN, DSP, UTP14C, SPATA22, PLLP, TPT1, SNX30, RNF148, RALGAPA1, KRTDAP, ACAP2, ARHGAP5, KDM6A, RP11-1035H13.3, MSH3, NBAS, ARID4A, TEKT3, ZNF623, CEP170P1, SOS2, TFRC, HELQ, ARHGAP35,
IWS1, GSK3B, GAREM1, SCAF8, DDX3X, DIS3, CTB-164L20.1, SERINC5, COPB1, DYRK1A, KLHL15, PKDREJ, ZMYM2, YTHDC1, RAPGEF6, CCSER1, AC096949.1, SLC25A20P1, KTN1, IL31, KDM5A, FAM47B, MSH4, EVPLL, PSD2,
KPNA7, RP11-174O3.1, ZNF92, ARFGEF2, RHOT1P3, OVOL1, USP9X, SLC10A5P1, FKBP14, SUCO, C20orf173, LMTK2, PWWP2A, ZNF443, PCDHA13, KPNA4, CLTC, KIAA0232, GOLGA6A, AFDN, AC009487.6, RASA1, GPR156, PPIL4, IFITM10,
BIRC2, GON4L, ATP7B, RRAGC, SREK1IP1, SAMD8, NUP210L, RPS6KA3, DCDC2C, IFNA2, SETD3, MINDY3, ZNF106, SPAG9, PCDHAC1, TWF1P1, GUCY2D, BRWD3, ARFGEF1, FHIP1A, AL590763.5, RP11-767N6.2, KLHDC10, SECISBP2L, CATSPERD,
ARHGAP42, EIF4G3, TRIM24, UBR2, RSF1, IFNWP2, CCDC62, ADAM5, OBSCN, RB1CC1, FNBP1L, LNX2, SLC22A10, TCTN3, USP24, SPAG6, ZSWIM6, AC090286.2, TRAPPC6B, ZNF878, PLCH1, CDYL, ZNF432, RP11-2C24.5, WDR44,
MEX3B, RPS27P29, RALGAPB, SLC38A2, CPD, TXNDC16, RP3-477O4.5, TRIM2, SPTY2D1, FABP12, RANBP6, CRK, ZBTB38, WASHC4, TCEA1P2, VPS8, AP000438.4, SDE2, NUTM2E, SYNJ2, ZNF441, TMBIM6, AMD1, DMXL1, NUTM2F,
BPNT2, NRIP1, KDM1B, TENT4B, IFNA12P, AFTPH, ROCK2, ATP6V1H, GAGE10, VN1R11P, ANKRD42, GAS2L3, SPINK8, UBR1, ODR4, ERBIN, MYO9A, MIB1, PCDHA12, TNKS, SPTBN1, PSEN1, RFPL3S, CYP2U1, OR2C1,
PRX, XPR1, OR4D2, RNF133, OSBPL9, VHLL, KIAA0753, SLC6A13, ZNF236, F11R, PPM1H, TYW1, PARD3, SNIP1, BIRC6, PTPRK, RAB3GAP2, HIPK4, COG5, EEF1DP8, KDM5C, IL17F, PNPLA8, SERINC1, AASS
